Organism: Homo sapiens
Source: Harmonizome dataset GDSC Cell Line Gene Expression Profiles
Set type: cell line
Association: gene-cell line associations by differential expression of gene across cell lines
Measurement: gene expression by microarray

High expression (133):
SLC28A2, FUT6, NTS, DIO3, B3GNT3, PDSS2, SREBF1, COQ2, SLC17A5, PREP, FUT3, FN3K, LGALS2, PCOTH, GEMIN4, TNNI2, BCAP31, ADCY6, SLC37A1, ARMC7, EFNB1, ALDH1L1, SHPK, PMM2, PTCD1,
TNK1, PI3, HYPK, TNFSF15, GMDS, RFX5, HDDC2, IL17RB, L2HGDH, PHF10, LLGL2, AKAP3, ERN2, CREB3L1, CALB1, C2CD2L, CTDSP1, SEMA4G, TRIP10, MUC1, SLC39A7, SLC44A4, LETM1, SEMG1, GNE,
CLCN2, GPA33, EIF4E, DAZAP1, SLC9A2, HMBS, HMOX2, HAO1, LEFTY1, PEX7, INPP1, RWDD1, BRCC3, CEACAM4, RASSF7, DDX3X, NMT1, TM9SF4, SERPINB5, KRT8P12, CLPB, CTPS2, CANT1, SHB, EDF1,
GIGYF2, PPP2R5D, TBC1D10B, SLC25A10, KPNA1, SPIN2A, DKK4, PTS, POF1B, PCK1, SFTPB, SEMG2, PLLP, LDLR, SUPT4H1, DLG3, TERF2, TST, NDUFA6, EPHA2, AAAS, LAD1, PPP2R1B, NLRX1, PLXNB2,
TFF2, USP5, EHF, ZBTB7A, OASL, DPAGT1, ARHGEF16, TSPAN8, MUC5AC, SLC10A2, SPAG1, CEP55, PRKACG, MTARC2, MRPS12, TRMU, CYP2C18, ATP5ME, S100A4, ATP5MC3, ATP10B, TPM3, MCAT, CEP170B, NDUFC1,
ZKSCAN3, CCDC86, DNAJC17, KLF2, FAAH, CDC42EP2, SLC12A2, TPD52L1

Low expression (134):
OXSR1, RPL15, SIGLEC15, TUG1, SMARCC1, CLASP2, TARS2, RAB3GAP2, EIF1B, ZNF83, GPX1, NNT, MSH2, SKIC3, SLFN12, ARHGEF15, BNIP3L, ZNF665, ANGEL2, MR1, TBC1D19, MXRA8, JAK1, NPRL2, MCFD2,
GPR157, POGZ, DPYSL4, PDE4B, SOCS2, PPP1CB, REM1, ZNF225, ZNF136, OPA3, UBE2E1, CEP63, IFT140, C1RL, TPP1, ZNF423, DIO2, TNFRSF9, MSH6, SENP3, ITPR1, ZNF529, CDC5L, KRABD4, ZNF223,
USP11, KIF3A, PCDH9, ALOX5AP, BBS10, H2BC8, APOE, FABP3, PLEKHA2, ORAI2, HSD17B14, CLEC4E, RB1CC1, CPQ, GNAI3, PREPL, TMEM14B, TBC1D5, RANBP6, AGTR1, SEC14L1, PODNL1, MAP3K12, ELOA, IGFALS,
DNAH7, RECQL, CPNE7, RAB5A, FXR1, EMID1, AGT, MEOX1, ZNF277, NFATC4, PDE1C, HLA-A, ZNF37BP, WDR5B, CBR4, NR1D2, HDAC5, DYRK3, GPX3, GOLGA4, CD36, TBXA2R, PSMA5, WDR77, SARM1,
GSDMD, CRTAC1, BLMH, USP24, JCAD, MED25, PVALB, CARD9, HLA-DMB, PFKP, ESR2, PIN1P1, ADCY2, PLIN2, ZNF468, RTN2, COX7A2L, MRC2, NOS1, STX8, MDK, CARF, AMELX, ZNF137P, CHD1,
CHRNB1, RTN1, RASGRF1, BNC2, MAP3K2, POT1, CLSTN3, STON1, PDGFD

Gene list: SNU-C2B
disease: colorectal carcinoma (Cell Line Ontology, CLO_0009105)
